snornp
Homo sapiens, Harmonizome dataset GeneRIF Biological Term Annotations

A ribonucleoprotein complex that contains an RNA molecule of the small nucleolar RNA (snoRNA) family and associated proteins. Most are involved in a step of processing of rRNA: cleavage, 2'-O-methylation, or pseudouridylation. The majority, though not all, fall into one of two classes, box C/D type or box H/ACA type. (Gene Ontology, GO_0005732)

Set type: biological term
Association: gene-biological term associations from literature-supported statements describing functions of genes
Measurement: association by literature curation

Genes (13):
- SNORD3A (small nucleolar RNA, C/D box 3A)
- NOLC1 (nucleolar and coiled-body phosphoprotein 1)
- PDCD11 (programmed cell death 11)
- RUVBL2 (RuvB like AAA ATPase 2)
- NOP58 (NOP58 ribonucleoprotein)
- DDX10 (DEAD-box helicase 10)
- NOP56 (NOP56 ribonucleoprotein)
- SNU13 (small nuclear ribonucleoprotein 13)
- RUVBL1 (RuvB like AAA ATPase 1)
- NUCLEOLIN (nucleolin multifunctional protein)
- RRP9 (ribosomal RNA processing 9, U3 small nucleolar RNA binding protein)
- TP53 (tumor protein p53)
- NHP2 (NHP2 ribonucleoprotein)
